Organism: Rattus norvegicus
Source: miEAA, GO Annotations indirect mature

microRNAs (8):
- rno-miR-150-5p
- rno-miR-190a-5p
- rno-miR-203a-3p
- rno-miR-24-3p
- rno-miR-27b-3p
- rno-miR-29a-3p
- rno-miR-29b-3p
- rno-miR-350

microRNA set: vascular endothelial growth factor receptor signaling pathway (GO:0048010)
